# positive regulation of primary miRNA processing

Organism: Rattus norvegicus
Source: Gene Ontology annotations
Aspect: biological process
Evidence codes: IEA electronic annotation; ISO sequence orthology

Any process that activates or increases the frequency, rate or extent of primary microRNA processing.

Genes annotated directly (2):
- Bmp4 (bone morphogenetic protein 4): involved in, ISO
- Tgfb1 (transforming growth factor, beta 1): involved in, IEA; ISO

Identifier: GO:2000636
Synonyms: positive regulation of pri-miRNA processing; positive regulation of primary microRNA processing
Parent terms: is a positive regulation of miRNA processing; is a regulation of primary miRNA processing
Regulates: positively regulates primary miRNA processing
